abnormal stapedial artery morphology
Mus musculus, Mouse Genome Informatics, Mammalian Phenotype annotations of single-gene genotypes

any structural anomaly in the small artery that passes through the ring of the stapes; while the stapedial artery is a temporary artery thought to disappear at late embryonic stage in humans, the mouse stapedial artery is complete by E13 and persists into adulthood

Identifier: MP:0004665
Parent terms: is a abnormal middle ear morphology; is a abnormal cranial blood vasculature morphology
Child terms with annotated genes: absent stapedial artery (17); abnormal stapedial artery topology (2)

Genes whose perturbation gives this phenotype (6):
- Dlx5 (distal-less homeobox 5): Dlx5<tm1Jlr>/Dlx5<tm1Jlr> PMID:10433912
- H13 (histocompatibility 13): H13<tm1b(KOMP)Wtsi>/H13<tm1b(KOMP)Wtsi>
- Pax8 (paired box 8): Pax8<tm1Pgr>/Pax8<tm1Pgr> PMID:14981357
- Hoxa2 (homeobox A2): Hoxa2<tm1Grid>/Hoxa2<tm1Grid> PMID:11578867; Hoxa2<tm1(tetO)Mllo>/Hoxa2<tm1Grid> PMID:11578867
- Tulp4 (TUB like protein 4): Tulp4<tm1a(KOMP)Wtsi>/Tulp4<tm1a(KOMP)Wtsi> PMID:38115643
- Enpp1 (ectonucleotide pyrophosphatase/phosphodiesterase 1): Enpp1<asj>/Enpp1<asj> PMID:27959908

Further genes annotated to more specific terms (14):
Actn4, Adamts3, Adcy9, Dlx1, Dlx2, Gas2l2, Morc2a, Nsun2, Nxn, Polb, Psph, Sh3pxd2a, Six1, Traf6
